# positive regulation of transcription from RNA polymerase II promoter involved in cellular response to chemical stimulus (GO:1901522)

Organism: Saccharomyces cerevisiae
Source: YeastEnrichr library GO Biological Process 2018
Set type: genes annotated to a Gene Ontology biological process

Genes (28):
- CRZ1 (DNA-binding transcription factor CRZ1)
- ZNF1 (DNA-binding domain containing protein)
- YAP1 (DNA-binding transcription factor YAP1)
- HAP5 (Hap5p)
- KAR4 (Kar4p)
- YAP5 (Yap5p)
- MSN4 (stress-responsive transcriptional activator MSN4)
- PLP1 (Plp1p)
- HAP3 (Hap3p)
- SWI1 (Swi1p)
- ADR1 (DNA-binding transcription factor ADR1)
- MGA2 (Mga2p)
- HAP1 (Hap1p)
- HAP2 (transcription activator HAP2)
- PLP2 (Plp2p)
- MSN2 (stress-responsive transcriptional activator MSN2)
- HAC1 (transcription factor HAC1)
- MSN1 (Msn1p)
- SUB1 (chromatin-binding transcription coactivator SUB1)
- SWI3 (Swi3p)
- STE12 (homeodomain family transcription factor STE12)
- PCC1 (chromatin DNA-binding EKC/KEOPS complex subunit PCC1)
- RPN4 (stress-regulated transcription factor RPN4)
- SNF5 (Snf5p)
- SOD1 (superoxide dismutase SOD1)
- ARR1 (Arr1p)
- HAP4 (transcription factor HAP4)
- USV1 (Usv1p)
